chromosome 1q21.1 deletion syndrome
Caenorhabditis elegans, Alliance of Genome Resources disease annotations

A chromosomal deletion syndrome that has material basis in a contiguous deletion of the 1q21.1 region on chromosome 1 and is characterized by an increases the risk of delayed development, intellectual disability, physical abnormalities, and neurological and psychiatric problems.

Identifier: DOID:0060411
Synonyms: 1q21.1 contiguous gene deletion; 1q21.1 Deletion; 1q21.1 Microdeletion; 1q21.1 microdeletion syndrome; chromosome 1q21.1 deletion syndrome, 1.35-Mb
Parent terms: is a chromosomal deletion syndrome; is a Macrocephaly; is a Multiple Abnormalities
Evidence codes: IEA electronic annotation

Associated genes (2):
- C46H11.2 (Flavin-containing monooxygenase): implicated via orthology, IEA based on Fmo2 (Dme)
- C01H6.4 (Flavin-containing monooxygenase): implicated via orthology, IEA based on Fmo2 (Dme)
